# somite 19

Organism: Mus musculus
Source: Alliance of Genome Resources curated wild-type expression
Aspect: anatomical structure

Genes expressed here (4):
- Hoxb8 (homeobox B8): (TS15, RNA in situ) PMID:11311170
- Hoxd8 (homeobox D8): (TS15, RNA in situ) PMID:11311170
- Hoxc8 (homeobox C8): (TS15, RNA in situ) PMID:11311170; (TS14, RNA in situ) PMID:7915631
- Pax1 (paired box 1): (TS15, RNA in situ) PMID:7915533

Identifier: EMAPA:16461
Parent terms: is a trunk somite; part of trunk paraxial mesenchyme
